# SAMD10

Organism: Homo sapiens
Source: miEAA, miRTarBase mature

microRNAs (23):
- hsa-miR-1249-5p
- hsa-miR-5703
- hsa-miR-1321
- hsa-miR-149-3p
- hsa-miR-6797-5p
- hsa-miR-7515
- hsa-miR-124-3p
- hsa-miR-4434
- hsa-miR-9500
- hsa-miR-6883-5p
- hsa-miR-3154
- hsa-miR-3150b-3p
- hsa-miR-125b-5p
- hsa-miR-6785-5p
- hsa-miR-4739
- hsa-miR-4756-5p
- hsa-miR-6847-5p
- hsa-miR-6770-5p
- hsa-miR-4784
- hsa-miR-4516
- hsa-miR-6828-5p
- hsa-miR-4728-5p
- hsa-miR-4696
